tRNA metabolic process
Homo sapiens, Gene Ontology annotations

The chemical reactions and pathways involving tRNA, transfer RNA, a class of relatively small RNA molecules responsible for mediating the insertion of amino acids into the sequence of nascent polypeptide chains during protein synthesis. Transfer RNA is characterized by the presence of many unusual minor bases, the function of which has not been completely established.

Identifier: GO:0006399
Synonyms: tRNA metabolism
Parent terms: is a RNA metabolic process
Child terms with annotated genes: tRNA processing (136); tRNA transcription (12); tRNA decay (13); tRNA aminoacylation (47); aminoacyl-tRNA metabolism involved in translational fidelity (13)
Aspect: biological process
Evidence codes: IBA biological aspect of ancestor; IEA electronic annotation; IMP mutant phenotype

Genes annotated directly (6):
- DALRD3 (DALR anticodon binding domain containing 3): involved in, IEA
- DTD1 (D-aminoacyl-tRNA deacylase 1): involved in, IBA
- DTD2 (D-aminoacyl-tRNA deacylase 2): involved in, IBA
- METTL2A (methyltransferase 2A, tRNA N3-cytidine): involved in, IMP PMID:28655767
- METTL2B (methyltransferase 2B, tRNA N3-cytidine): involved in, IMP PMID:28655767
- RARS2 (arginyl-tRNA synthetase 2, mitochondrial): involved in, IEA

Further genes annotated to more specific terms (197):
TRMT61A, GTF3C5, YARS1, TRNT1, WARS1, SARS1, Homo sapiens (human) ribonuclease P RNA component H1, POLR2L, TRMT5, TSEN34, TYW1, IARS1, PRORSD1P, URM1, YRDC, DTWD1, TSEN15, DUS3L, THG1L, PARS2, TRMT13, RARS1, TSEN2, TRMT10A, RPUSD4,
MPST, MTFMT, TRUB1, THUMPD1, QTRT1, SEPSECS, CARS2, ZCCHC7, RPP30, TRMO, CTU1, EARS2, TRMT9B, SARS2, TRMT10C, QRSL1, METTL1, EPRS1, WDR6, DICER1, FARSB, AARSD1, RPP21, CARS1, ALKBH8,
ELP4, LARS1, FARS2, YARS2, POP5, MTO1, Homo sapiens (human) HSALNT0375532, FARSA, THADA, GATB, QTMAN, EXOSC9, RPP40, EXOSC3, SLFN13, PUS3, MARS1, QNG1, RPP14, TYW5, HARS1, TYW2, KTI12, CTU2, GTPBP3,
AARS1, GTF3C4, FTSJ1, RPP38, LCMT2, MARS2, POP1, NSUN2, CLP1, KARS1, GON7, QTGAL, ALKBH1, NARS1, POP7, TARS1, TRMT1, LARS2, DARS1, ADAT1, ELP6, GTF3C2, VARS2, TSEN54, TSLIG2,
ELAC1, EXOSC7, TRPT1, TARBP1, TRMT61B, ELP1, METTL8, PUS10, PUS7, POLR3D, AIMP1, BCDIN3D, METTL6, PTCD1, POP4, TRMU, GTF3C1, DARS2, HSD17B10, Homo sapiens (human) HSALNT0375533, RTRAF, NSUN6, TSLIG3A, TSLIG3B, PYROXD1,
POLR2E, GTF3C6, ANG, TSLIG1, RPUSD1, RPUSD2, TRMT44, THUMPD2, QARS1, RTCB, QTRT2, CDK5RAP1, TYW3, EEF1E1, ADAT3, DDX1, DUS2, TPRKB, NARS2, EXOSC10, DUS4L, Homo sapiens (human) ncRNA, OSGEPL1, LRRC47, TRUB2,
ELP5, EXOSC2, ELAC2, VARS1, ELP2, PUS1, RPP25L, HARS2, DTWD2, CDKAL1, TRDMT1, RPP25, PRORP, TRMT10B, GTF3C3, THUMPD3, GARS1, OSGEP, PUSL1, TRIT1, TRMT1L, TRMT6, DPH3, DUS1L, TARS2,
NSUN3, MOCS3, IARS2, RPPH1, AIMP2, ANKRD16, WARS2, GATC, BRF1, WDR4, TRMT112, AARS2, TARS3, SSB, EXOSC8, ELP3, SLC35F2, POLR2F, ADAT2, POLR3A, NAT10, TYW1B
